riboflavin transport
Canis lupus familiaris, Gene Ontology annotations

The directed movement of riboflavin into, out of or within a cell, or between cells, by means of some agent such as a transporter or pore. Riboflavin (vitamin B2) is a water-soluble B-complex vitamin, converted in the cell to FMN and FAD, cofactors required for the function of flavoproteins.

Identifier: GO:0032218
Parent terms: is a vitamin transport; is a nitrogen compound transport
Aspect: biological process
Evidence codes: IBA biological aspect of ancestor; IEA electronic annotation

Genes annotated directly (5):
- ABCG2 (ATP binding cassette subfamily G member 2): involved in, IEA
- RTBDN (retbindin): involved in, IBA
- SLC22A14 (solute carrier family 22 member 14): involved in, IEA
- SLC52A2 (solute carrier family 52 member 2): involved in, IEA; IBA
- SLC52A3 (solute carrier family 52 member 3): involved in, IEA; IBA
